Organism: Gallus gallus
Source: Gene Ontology annotations
Aspect: biological process
Evidence codes: IEA electronic annotation; ISS sequence or structural similarity

Genes annotated directly (3):
- ST6GAL1 (ST6 beta-galactoside alpha-2,6-sialyltransferase 1): involved in, IEA; ISS
- ST3GAL1 (ST3 beta-galactoside alpha-2,3-sialyltransferase 1): involved in, ISS
- NANS: involved in, IEA

Further genes annotated to more specific terms (3):
AMDHD2, NANP, NPL

GO term: N-acetylneuraminate metabolic process
The chemical reactions and pathways involving N-acetylneuraminate, the anion of 5-(acetylamino)-3,5-dideoxy-D-glycero-D-galacto-non-3-ulosonic acid.
Identifier: GO:0006054
Synonyms: N-acetylneuraminate metabolism
Parent terms: is a amino sugar metabolic process; is a carboxylic acid metabolic process
Child terms with annotated genes: N-acetylneuraminate catabolic process (2); N-acetylneuraminate biosynthetic process (1)
